Organism: Homo sapiens
Source: miEAA, GO Annotations indirect mature

microRNAs (84):
- hsa-miR-1912-3p
- hsa-miR-937-5p
- hsa-miR-6739-5p
- hsa-miR-5093
- hsa-miR-107
- hsa-miR-184
- hsa-miR-125a-5p
- hsa-miR-6728-3p
- hsa-miR-25-3p
- hsa-miR-6071
- hsa-miR-92a-3p
- hsa-miR-15b-5p
- hsa-miR-4668-5p
- hsa-miR-627-5p
- hsa-miR-4749-3p
- hsa-miR-6726-5p
- hsa-miR-103a-3p
- hsa-miR-4441
- hsa-miR-548c-3p
- hsa-miR-486-3p
- hsa-miR-4721
- hsa-miR-4694-3p
- hsa-miR-4804-5p
- hsa-miR-424-5p
- hsa-miR-6734-5p
- hsa-miR-3692-5p
- hsa-miR-16-5p
- hsa-miR-920
- hsa-miR-432-5p
- hsa-miR-1256
- hsa-miR-26b-5p
- hsa-miR-15a-5p
- hsa-miR-1225-3p
- hsa-miR-4287
- hsa-miR-200a-3p
- hsa-miR-141-3p
- hsa-miR-4300
- hsa-miR-1226-5p
- hsa-miR-6805-3p
- hsa-miR-211-3p
- hsa-miR-6743-5p
- hsa-miR-7850-5p
- hsa-miR-3153
- hsa-miR-5702
- hsa-miR-6771-3p
- hsa-miR-448
- hsa-miR-93-3p
- hsa-miR-34c-3p
- hsa-miR-3616-3p
- hsa-miR-9500
- hsa-miR-195-5p
- hsa-miR-3194-3p
- hsa-miR-497-5p
- hsa-miR-3154
- hsa-miR-4270
- hsa-miR-335-5p
- hsa-miR-651-3p
- hsa-miR-6838-5p
- hsa-miR-558
- hsa-miR-512-5p
- hsa-miR-671-5p
- hsa-miR-6079
- hsa-miR-5591-5p
- hsa-miR-3179
- hsa-miR-541-5p
- hsa-miR-6754-5p
- hsa-miR-4688
- hsa-miR-5691
- hsa-miR-6828-5p
- hsa-miR-8081
- hsa-miR-6733-5p
- hsa-miR-6834-5p
- hsa-miR-26a-5p
- hsa-miR-4776-5p
- hsa-miR-4761-3p
- hsa-miR-551b-3p
- hsa-miR-6769a-3p
- hsa-miR-551a
- hsa-miR-4271
- hsa-miR-3619-3p
- hsa-miR-1295b-5p
- hsa-miR-526b-5p
- hsa-miR-5584-5p
- hsa-miR-6757-3p

microRNA set: regulation of gluconeogenesis (GO:0006111)
